Agranular insular area, dorsal part, layer 6a
Mus musculus, Enrichr library Allen Brain Atlas

Set type: genes expressed above or below the brain average in a brain structure
Resource: http://www.brain-map.org/

Up-regulated or higher (301):
4833439L19Rik Aacs Abl1 Acbd6 Aco1 Actr2 Adad1 Adam10 Adamts9 Aff3 Aga Akap6 Akirin1 Alg6 Alkbh8 Amfr Ankra2 Ankrd13c Ap1g1 Ap2a2 Ap3s1 Apom Arfgef1 Arhgap19 Arhgap25
Armc8 Asah1 Atoh8 Atxn7l3b B3gat2 B3gnt2 B4galt3 B4galt6 Bace1 Bcas2 Bcat2 Bmp3 Bmp8a Bmpr2 Bok C10ORF90 C11ORF57 C14ORF180 C16ORF92 C1ORF185 C6ORF203 Cacna1b Ca3 Cask Ccdc25
Ccdc59 Ccdc86 CCL21 Cd3e Cdipt Cdk5rap1 Cep250 Chac1 Chmp1a Clec7a Clspn Col24a1 Col4a1 Cpsf3 Crnkl1 Csf3r Ctnna1 Cwc22 Cwc25 Cwh43 Cyb5b Cyld D130043K22Rik Dab2ip Ddost
Dedd Dhx34 Diablo Disc1 Dkk2 Dnmbp Dock3 Dok5 Dpm2 Drd1 Dusp3 Dzip3 Efna1 Eipr1 Ephb6 Ephx2 Epn2 Erap1 Esrp1 Exosc2 Fam110c Far1 Fasn Fat1 Fat3
Fbxl3 Fcer2a Flrt1 Fras1 Gadl1 Galnt14 Galnt2 Gas2l3 Gask1a Gbp5 Gfra2 Gnao1 Gnb4 Gng12 Gng2 Gpd2 Gpr155 Gripap1 Grm3 Grm8 Grpr Gtf2h3 Gtsf1 Gxylt2 Hace1
Helb Hgs Hnmt Hs3st2 Htr2a Ier3 Igdcc3 Igsf21 Il17a Ino80 Islr2 Itga7 Itpk1 Kctd10 Kctd11 Mpp1 Kif23 Kiss1 Klhl21 Klk5 Klk9 Kremen1 Krt80 Lamb3 Larp1
Leng9 Lgals12 Lin28b Lins1 Lnx1 Lpcat3 Lrfn2 Ltn1 Lxn Man2b1 Mbtd1 Meaf6 Med11 Mef2b Mettl13 Mindy4 Mnx1 Mocs2 Mpdu1 Mrpl44 Mms19 Msln Myl4 Myof Naa16
Naa25 Nagk Nanos2 Ndst1 Ndufc2 Nfia Nmt1 Npat Nudcd3 Oprk1 OR1S1 OR7C1 Osbpl11 Paics Pcsk9 Pde7b Pdgfa Pdia5 Pdlim1 Pdlim5 Pdlim7 Pdrg1 Pgap1 Pgbd1 Phyh
Pir Pkdrej Pkn1 Plk4 Plod2 Plpp7 Polr2k Pon3 Pou2f2 Pou5f1 Ppan Ppfia3 Ppp1ca Ppp1r35 Ppp2r2c Prkag2 Prph2 Prss12 Psmb6 Psmd7 Ptgs1 Rab26 Ralbp1 Rarb Rbsn
Rcan1 Rce1 Rdh12 Riok3 Rnf130 Rock2 Rps20 Rufy4 Runx3 Rusc2 Rxfp1 Rxrg Samd7 Scn11a Scyl1 Sdk1 Sdk2 Sel1l Sema4f Serinc2 Serinc4 Sfrp5 Sh3gl3 Shpk Siglecg
Slc25a44 Slc49a4 Slitrk5 Smyd3 Snrpb2 Spg11 Spire1 Add1 Srebf2 Srr Ssbp3 St14 Stac2 Stub1 Syt12 Taf9 Tax1bp1 Tbrg1 Tent2 Tgif2lx1 Thoc3 Thra Tmem11 Tmem14a Tmem64
Tnnc1 Tnr Tpd52 Trappc6b Trim14 Trim26 Trpc4ap Tspan14 Tyrobp Ubl5 Ubxn6 Urgcp Usp10 Utp25 Vmp1 Vps53 Vps8 Wdr4 Wwox Xkr7 Xpr1 Ywhab Zfp366 Zfp637 Zfp668
Zmat5

Down-regulated or lower (300):
Acbd7 Acsm4 Actn2 Actr5 Agbl1 Agtrap Ahcyl2 AIM1 Aldh9a1 Alpk3 Ankrd29 Ano2 Anxa4 Arfip1 Arhgap6 Arrdc1 Asb9 Atp13a4 Atp5pf B3gnt5 B9d2 Bicc1 C16ORF54 C19ORF38 C1ORF228
C1ORF52 C1ql2 C2 C21ORF62 C5ORF46 C7ORF62 Cabp4 Cabyr Cacfd1 Calhm4 Camp Cavin4 Ccl25 Ccnd3 Cd3d Cd84 Cdc42ep5 Cdc45 Cdc50b Cdc7 Cdh23 Cdk20 Cdk5 Cecr2 Cenpi
Ces4a Cfl2 Chmp6 Chpt1 Chtf18 Cideb Clcc1 Cldn4 Clic6 Cln6 Cmtm8 Cp Creb3l1 Crlf2 Crygn Csrp2 Cyb561d2 Ddx55 Dennd1b Dnajc5g Dtwd2 Dydc1 Edn2 Eno4 Epyc
Eras Fam89b Fcf1 Fchsd2 Ffar3 Frrs1 Ftcd G3bp1 Gabra2 Gast Gch1 Gdpd4 Gjb6 Glra1 Gmps Gpc5 Gpha2 Gpn3 Gpx2 Gtpbp10 Gucy2f Heatr6 Hdc Hectd3 Hmga1
Hopx Hormad1 Hoxb6 Htra2 Igf2 Il17rb Il17rc Il27ra Itga2 Jund Kcnh8 Kcnj16 Kcnk15 Kcp Kctd8 Kif18b Kif2c Kirrel2 Klc4 Krt81 Krtdap Lcp2 Lct Letm2 Lhx5
Limk1 Lmbr1l Lmx1b Lrat Lrig1 Ly86 Lyrm1 Mageh1 Manba Mapk15 Masp2 Matcap1 Mc3r Mcc Mfng Mfsd2a Mfsd6l Mier1 Cblif Mki67 Mlana Mmel1 Mmp15 Mmp7 Mogat1
Mrap2 Mtm1 Mycbpap Myh13 Nek8 Nfkbid Nlrp3 Nsun4 Nubpl Nxnl2 Ocm Odad1 Or13j1 Or14j1 Or1j1 Or4n5 Or52b4 Or52l1 Or56a4 Orai1 Osr2 P2rx5 P2rx6 P2ry1 P3h2
Pafah1b3 Pah Pank2 Pappa Parva Pbxip1 Pcdhb1 Pcnx3 Pde6b Pde6c Pigh Pigt Pkd2l1 Pla2g12a Pla2g7 Plpp2 Pnpla3 Pold4 Pou4f1 Prps2 Prrx2 Prss42 Rab11a Rarres2 Rbp1
Rcan3 Rassf4 Rinl Rpgr Rpl12 Rpl3l Sectm1b Selenov SERHL2 SERPINB1 Serpinf1 Sh3tc2 Shroom1 Sil1 Sla2 Slc11a2 Slc13a3 Slc16a3 Slc17a2 Slc18a2 Slc24a4 Slc25a15 Slc25a34 Slc26a5 Slc29a4
Slc2a4 Slc38a4 Slc39a12 Slc5a2 Slc6a19 Smad6 Smpd2 Snx22 Snx4 Sp1 Spdya Spink8 Spint2 Spopl Srebf1 Ssbp1 Stat3 Ston2 Stx18 Sult6b1 Sytl3 Tafa4 Taok2 TAS2R41 Tbc1d25
Tcea1 Tektl1 Tespa1 Tex11 Tie1 Tifa Tinagl1 Tmem106c Tmem14c Tmem229a Tmem45b Tmem62 Tmigd1 Tmprss11f Tmx1 Tnfrsf13c Tob2 Trim38 Trim56 Tspan6 Tspan8 Tssk4 Ttk Ttc38 Ttc4
Tube1 Txnrd1 Ucp2 Unc13c Upk1b Vamp1 Vcl Vegfd Vpreb3 Vsig10 Vsx2 Vwa5a Wbp2nl Wdr31 Wfdc9 Wnt2b Wnt6 Zbtb49 Zc3hav1 Zfp182 ZNF566 ZNF627 ZNF726 Zxdc Zyg11a
